Organism: Homo sapiens
Source: Human Phenotype Ontology gene annotations

Genes with this phenotype in their diseases (1):
- WT1 (WT1 transcription factor): Meacham Winn Culler Syndrome (OMIM:608978, 1/13)

Phenotype: Congenital alveolar dysplasia
Arrest of lung development in the cananicular stage (weeks 18 to 26 of human gestation) resulting in simplified acinar spaces, frequently with abundant intervening mesenchyme and no alveoli. In later arrest growth stages early saccular formations may be seen. May resemble the lobular maldevelopment often seen in alveolar capillary dysplasia/misaligment of the pulmonary veins without vein misalignment or marked hypertensive changes of the pulmonary arteries.
Identifier: HP:0033210
Parent terms: is a Aplasia/Hypoplasia of the lungs
